Organism: Saccharomyces cerevisiae
Source: YeastEnrichr library PPI Hubs BioGRID 2018
Set type: interaction partners of the named gene

Genes (62):
CWC2, YJU2, FUS1, NTR2, PRP16, CEF1, CWC21, SYF1, NAB2, SMX2, SMD3, ORC2, SMB1, HSH155, CWC22, SMX3, MCM16, SMD2, PRP40, SNT309, LEA1, SLU7, SYF2, LSM3, ECM2,
LSM7, PRP45, BRR2, PRP43, AIM4, URN1, PRP19, SMD1, MUD2, SNU66, LSM2, CUS2, LSM6, DAD1, SPP382, GIS2, LSM5, CCR4, CBC2, PRP8, CWC23, SME1, RSE1, HEK2, CWC25,
PRP2, PRP22, CSM1, ISY1, SNU114, PRP28, PRP46, ISW1, GPX2, DHH1, NTC20, CUS1

Gene list: CLF1
